# negative regulation of T cell differentiation in thymus

Organism: Gallus gallus
Source: Gene Ontology annotations
Aspect: biological process
Evidence codes: IEA electronic annotation

Any process that stops, prevents, or reduces the frequency, rate or extent of T cell differentiation in the thymus.

Genes annotated directly (3):
- BMP4 (bone morphogenetic protein 4): involved in, IEA
- FOXJ1 (forkhead box J1): involved in, IEA
- IHH (indian hedgehog): involved in, IEA

Further genes annotated to more specific terms (1):
- TMEM131L (transmembrane 131 like)

Identifier: GO:0033085
Synonyms: negative regulation of thymic T cell differentiation; negative regulation of thymocyte cell differentiation; negative regulation of thymocyte differentiation
Parent terms: is a regulation of T cell differentiation in thymus; is a negative regulation of T cell differentiation
Regulates: negatively regulates T cell differentiation in thymus
Child terms with annotated genes: negative regulation of immature T cell proliferation in thymus (3)
